Organism: Homo sapiens
Source: Harmonizome dataset GeneRIF Biological Term Annotations
Set type: biological term
Association: gene-biological term associations from literature-supported statements describing functions of genes
Measurement: association by literature curation

Genes (16):
IMPDH2 RAG1 NBN CD28 IL15 IL2 DCK BCL2L1 CD4 IL7 ITK CD8A NFAT5 G6PC3 PTH FAS

Gene set: lymphopenia
A leukopenia that is the condition of having an abnormally low level of lymphocytes in the blood. (Human Disease Ontology, DOID_614)
